PMC5426948 F2
Homo sapiens, Enrichr library PFOCR Pathways 2023

Study: PMC5426948
Set type: genes read from a pathway figure of a published paper
Resource: https://pfocr.wikipathways.org/

Genes (9):
MAK, MEN1, MTOR, MYC, NF1, NGF, RET, SHE, VHL
